# cell division

Organism: Candida albicans SC5314
Source: Gene Ontology annotations
Aspect: biological process
Evidence codes: IBA biological aspect of ancestor; IEA electronic annotation

The process resulting in division and partitioning of components of a cell to form more cells; may or may not be accompanied by the physical separation of a cell into distinct, individually membrane-bounded daughter cells.

Genes annotated directly (2):
- CDC6 (AAA family ATPase): acts upstream of or within, IEA
- KRP1: acts upstream of or within, IEA

Genes annotated directly: involved in, IBA (5):
CDC23, CAALFM_C405340WA, CDC27, MOB2, MOB1

Further genes annotated to more specific terms (80):
CHS1, TPD3, BNI1, CMP1, KIN2, CRZ1, CAALFM_C503370CA, YPT31, INT1, CDC11, CHT3, KRE6, ARP3, IQG1, CAALFM_C401950WA, CRL1, IRS4, WAL1, CDC3, CLN3, CST20, RHO1, RVS161, DYN1, RAX2,
CDC42, CSU57, CDC10, CAALFM_C402240CA, MLC1, CYK3, ABG1, BNR1, TPM2, BEM1, SOG2, SUN41, BUD5, CAALFM_C103470CA, ENG1, INP51, ROT1, TEM1, BUD31, DCW1, CDC12, MSB2, SPA2, GSC1, MEA1,
MYO2, HYM1, GIN4, CDC14, DFG5, CAS4, CAALFM_C106700WA, SPR3, MYO1, RGD1, SAC6, CAALFM_CR01180WA, PPH21, SPR28, CBK1, HOF1, SCP1, SEC15, RCY1, SOH1, BUD2, TUB4, RSR1, DBF2, CDC15,
COF1, MYO5, KIC1, CAALFM_C208960CA, SEP7

Identifier: GO:0051301
Parent terms: is a cellular process
Child terms with annotated genes: cytokinesis (59); septum digestion after cytokinesis (22); cell budding (12)
